caveolar
Homo sapiens, Harmonizome dataset GeneRIF Biological Term Annotations

Set type: biological term
Association: gene-biological term associations from literature-supported statements describing functions of genes
Measurement: association by literature curation

Genes (16):
ABCB1 ANPEP AQP1 CAV1 CAV2 CAV3 CCKAR CD38 CLCN2 ENO1 GCH1 GDF15 KCNMA1 NOS3 PGR RHOG
